# brachydactyly type A4

Organism: Xenopus tropicalis
Source: Alliance of Genome Resources disease annotations
Evidence codes: IEA electronic annotation

A brachydactyly characterized by autosomal dominant inheritance of hypoplastic middle phalanges, brachymesophalangy affecting mainly the 2nd and 5th digits and congenital talipes calcaneovalgus.

Associated genes (1):
- hoxd13 (homeobox D13): implicated via orthology, IEA based on HOXD13 (Hsa)

Identifier: DOID:0110967
Synonyms: BDA4; brachymesophalangy 2 and 5; brachymesophalangy II and V; temtamy type brachydactyly
Parent terms: is a brachydactyly
